Relations of Homo sapiens SEMA4C in MSigDB transcription factor motif sets, through Pathway Commons

SEMA4C has its expression controlled by AR; ATF2; ATF3; CREB1; ELF2; ELK1; ETS1; ETS2; ETV7; FOXA1; FOXO4; GABPA; GABPB2; HNF1A; JUN; KAT2B; LEF1; MAZ; MYOD1; NF1; NR3C1; PAX4; PGR; SP1; TCF3.
SEMA4C has its expression controlled by TFAP4.